microRNA set: PAQR4
Species: Homo sapiens
Database: miEAA, NPInter mature

microRNAs (11):
- hsa-miR-149-3p
- hsa-miR-193a-3p
- hsa-miR-193b-3p
- hsa-miR-30b-3p
- hsa-miR-3202
- hsa-miR-370-3p
- hsa-miR-4270
- hsa-miR-588
- hsa-miR-7-2-3p
- hsa-miR-762
- hsa-miR-96-5p
